Organism: Homo sapiens
Source: Harmonizome dataset CTD Gene-Disease Associations
Set type: disease
Association: gene-disease associations by manual literature curation
Measurement: association by literature curation

Genes (29):
- REN (renin)
- CCL2 (C-C motif chemokine ligand 2)
- NPPB (natriuretic peptide B)
- NPPA (natriuretic peptide A)
- AGT (angiotensinogen)
- KNG1 (kininogen 1)
- TGFB1 (transforming growth factor beta 1)
- ACE (angiotensin I converting enzyme)
- AGTR1 (angiotensin II receptor type 1)
- MYH6 (myosin heavy chain 6)
- SERPINE1 (serpin family E member 1)
- EDN1 (endothelin 1)
- FASLG (Fas ligand)
- MYH7 (myosin heavy chain 7)
- NOS2 (nitric oxide synthase 2)
- BAX (BCL2 associated X, apoptosis regulator)
- VCAM1 (vascular cell adhesion molecule 1)
- VEGFA (vascular endothelial growth factor A)
- PTGS2 (prostaglandin-endoperoxide synthase 2)
- BDKRB1 (bradykinin receptor B1)
- TNF (tumor necrosis factor)
- IL6 (interleukin 6)
- AGTR2 (angiotensin II receptor type 2)
- NOS3 (nitric oxide synthase 3)
- TLR4 (toll like receptor 4)
- RELA (RELA proto-oncogene, NF-kB subunit)
- NFKB1 (nuclear factor kappa B subunit 1)
- COL4A1 (collagen type IV alpha 1 chain)
- ICAM1 (intercellular adhesion molecule 1)

Gene set: Nephrosclerosis
Link: http://ctdbase.org/detail.go?type=disease&acc=MESH:D009400
